Set: Camurati-Engelmann Syndrome
Species: Homo sapiens
Database: Harmonizome dataset DisGeNET Gene-Disease Associations
Link: https://www.disgenet.org/browser/0/1/0/C0011989
Set type: disease
Association: gene-disease associations curated from genetic association studies
Measurement: genetic association by data aggregation from genome-wide association and other genetic association studies

Genes (33):
- AGTR1 (angiotensin II receptor type 1)
- ALB (albumin)
- APOE (apolipoprotein E)
- BGLAP (bone gamma-carboxyglutamate protein)
- CA2 (carbonic anhydrase 2)
- CD226 (CD226 molecule)
- COL1A2 (collagen type I alpha 2 chain)
- CSF2 (colony stimulating factor 2)
- DPEP1 (dipeptidase 1)
- GNAS (GNAS complex locus)
- IFT122 (intraflagellar transport 122)
- IRAK4 (interleukin 1 receptor associated kinase 4)
- LAMC2 (laminin subunit gamma 2)
- LGALS1 (galectin 1)
- MAPT (microtubule associated protein tau)
- MITF (melanocyte inducing transcription factor)
- MYD88 (MYD88 innate immune signal transduction adaptor)
- NOX4 (NADPH oxidase 4)
- RYR1 (ryanodine receptor 1)
- S100B (S100 calcium binding protein B)
- SH2B3 (SH2B adaptor protein 3)
- SNCA (synuclein alpha)
- SOST (sclerostin)
- STX16 (syntaxin 16)
- TBXAS1 (thromboxane A synthase 1)
- TGFB1 (transforming growth factor beta 1)
- TGFBR2 (transforming growth factor beta receptor 2)
- TLR4 (toll like receptor 4)
- TMEM165 (transmembrane protein 165)
- TNFSF11 (TNF superfamily member 11)
- VEGFA (vascular endothelial growth factor A)
- WDR19 (WD repeat domain 19)
- WDR35 (WD repeat domain 35)
